# cartilage condensation

Organism: Danio rerio
Source: Gene Ontology annotations
Aspect: biological process
Evidence codes: IMP mutant phenotype

The condensation of mesenchymal cells that have been committed to differentiate into chondrocytes.

Genes annotated directly (3):
- inka1a (inka box actin regulator 1a): acts upstream of or within, IMP PMID:17314132
- cdh2 (cadherin 2, type 1, N-cadherin (neuronal)): acts upstream of or within, IMP PMID:14648850
- kat6a (lysine acetyltransferase 6A): acts upstream of or within, IMP PMID:15128673

Identifier: GO:0001502
Parent terms: is a cell aggregation; part of skeletal system morphogenesis; part of cartilage development
